Organism: Homo sapiens
Source: miEAA, GO Annotations indirect mature

microRNAs (42):
hsa-miR-125b-5p hsa-miR-130a-3p hsa-miR-143-3p hsa-miR-144-3p hsa-miR-16-5p hsa-miR-17-5p hsa-miR-1827 hsa-miR-187-3p hsa-miR-1910-3p hsa-miR-19a-3p hsa-miR-203a-3p hsa-miR-24-3p hsa-miR-2467-3p hsa-miR-3133 hsa-miR-34a-5p hsa-miR-3612 hsa-miR-377-5p hsa-miR-4252 hsa-miR-4257 hsa-miR-4476 hsa-miR-452-5p hsa-miR-4524b-3p hsa-miR-455-3p hsa-miR-4695-5p hsa-miR-4781-3p
hsa-miR-4793-3p hsa-miR-567 hsa-miR-6077 hsa-miR-6079 hsa-miR-6086 hsa-miR-6499-3p hsa-miR-650 hsa-miR-6511a-5p hsa-miR-6516-5p hsa-miR-665 hsa-miR-6807-5p hsa-miR-6828-5p hsa-miR-6840-3p hsa-miR-6876-5p hsa-miR-7-5p hsa-miR-8065 hsa-miR-9500

microRNA set: positive regulation of protein transport (GO:0051222)
